# positive regulation of monocyte differentiation

Organism: Canis lupus familiaris
Source: Gene Ontology annotations
Aspect: biological process
Evidence codes: IBA biological aspect of ancestor; IEA electronic annotation

Any process that activates or increases the frequency, rate or extent of monocyte differentiation.

Genes annotated directly (1):
- IL34 (interleukin 34): involved in, IBA; IEA

Genes annotated directly: involved in, IEA (4):
- ZFP36L1 (ZFP36 ring finger protein like 1)
- CD4 (CD4 molecule)
- FES (FES proto-oncogene, tyrosine kinase)
- DCSTAMP (dendrocyte expressed seven transmembrane protein)

Identifier: GO:0045657
Synonyms: up regulation of monocyte differentiation; up-regulation of monocyte differentiation; upregulation of monocyte differentiation
Parent terms: is a positive regulation of myeloid leukocyte differentiation; is a regulation of monocyte differentiation
Regulates: positively regulates monocyte differentiation
